# glycine hydroxymethyltransferase activity

Organism: Homo sapiens
Source: miEAA, miRPathDB GO Molecular function mature

microRNAs (4):
- hsa-miR-7114-5p
- hsa-miR-134-3p
- hsa-miR-6805-5p
- hsa-miR-193b-3p
